Organism: Homo sapiens
Source: miEAA, miRTarBase mature

microRNAs (28):
hsa-miR-548ah-3p, hsa-miR-548ae-3p, hsa-miR-6883-5p, hsa-miR-548am-3p, hsa-miR-548aq-3p, hsa-miR-124-3p, hsa-miR-4728-5p, hsa-miR-7843-5p, hsa-miR-6785-5p, hsa-miR-149-3p, hsa-miR-3616-3p, hsa-let-7b-5p, hsa-miR-548aj-3p, hsa-miR-4436b-3p, hsa-miR-130b-3p, hsa-miR-16-5p, hsa-miR-328-3p, hsa-miR-24-3p, hsa-miR-210-5p, hsa-miR-6879-5p, hsa-miR-548p, hsa-miR-34a-5p, hsa-miR-4749-3p, hsa-miR-548x-3p, hsa-miR-4632-5p,
hsa-miR-6735-5p, hsa-miR-1229-3p, hsa-miR-548j-3p

microRNA set: SNX12
